GOBP_MYELIN_ASSEMBLY
Homo sapiens, MSigDB 2026.2.Hs, GO biological process

myelin assembly

Exact source: GO:0032288

Members (18):
CNTNAP1, PMP22, ABCA2, CNTN1, PALS1, CD9, NCMAP, GPC1, UGT8, MAG, MIOS, EPB41L3, TPPP, ANK2, DICER1, TENM4, PLLP, MBP
